GO term: glucose-6-phosphate 1-epimerase activity
Species: Macaca mulatta
Database: Gene Ontology annotations
Description: Catalysis of the reaction: alpha-D-glucose 6-phosphate = beta-D-glucose 6-phosphate.
Identifier: GO:0047938
Synonyms: glucose-6 phosphate 1-epimerase activity
Parent terms: is a racemase and epimerase activity, acting on carbohydrates and derivatives
Aspect: molecular function
Evidence codes: IEA electronic annotation

Genes annotated directly (1):
- GPI (glucose-6-phosphate isomerase): enables, IEA
